rhythmic behavior
Macaca mulatta, Gene Ontology annotations

The specific behavior of an organism that recur with measured regularity.

Identifier: GO:0007622
Synonyms: rhythmic behavioral response to stimulus; rhythmic behaviour; rhythmic behavioural response to stimulus
Parent terms: is a behavior
Child terms with annotated genes: circadian behavior (15)
Aspect: biological process
Evidence codes: IEA electronic annotation

Genes annotated directly (1):
- KCNQ1 (potassium voltage-gated channel subfamily Q member 1): involved in, IEA

Further genes annotated to more specific terms (15):
GPR176, HCRTR2, BLOC1S6, BTBD9, C2H3orf70, NCOA2, USP2, NR1D2, ID2, KCND2, TP53, CIART, EGR1, MC3R, GPR157
